Regulator: DAZAP2 (DAZ associated protein 2)
Species: Homo sapiens
Database: RegNetwork

Targets (39):
UBC CALCOCO2 SEPTIN2 UBQLN4 LMO2 SOX6 GPSM1 TOLLIP NDUFA5 PLSCR1 TENT5C HGS WWP1 RBPMS BATF2 CCDC120 UBB DCUN1D1 DAZAP2 DAZL UBAC1 NOC4L POLI EXD3 AATF
TLE1 ZNF581 RHOXF2 ZFYVE9 ATXN1 DAZ1 STAM2 SMURF2 C1orf94 BAG3 RBFOX2 NEDD4 ZFAND2B RPS27A
